Organism: Saccharomyces cerevisiae S288C
Source: Gene Ontology annotations
Aspect: molecular function
Evidence codes: EXP inferred from experiment; IBA biological aspect of ancestor; IDA direct assay; IEA electronic annotation; IMP mutant phenotype

Genes annotated directly (2):
- ARG2: enables, IDA PMID:11553611; IMP PMID:11553611; EXP PMID:391804; IEA; 1 more
- ARG7 (glutamate N-acetyltransferase): enables, IDA PMID:9428669; IBA; IEA

Complexes and other annotated entities (1):
- N-acetylglutamate synthase NAGS/NAGK complex: enables, IDA PMID:11553611

GO term: L-glutamate N-acetyltransferase activity, acting on acetyl-CoA as donor
Catalysis of the reaction: L-glutamate + acetyl-CoA = N-acetyl-L-glutamate + CoA + H+.
Identifier: GO:0004042
Synonyms: acetyl-CoA:L-glutamate N-acetyltransferase activity
Parent terms: is a L-amino-acid N-acetyltransferase activity
